# resistance to chemicals: decreased (benomyl)

Organism: Candida albicans SC5314
Source: Candida Genome Database phenotype annotations

Genes whose perturbation gives this phenotype (1):
- TUB1 (alpha-tubulin): null, heterozygous diploid, competitive growth PMID:17604452

Parent terms: is a resistance to chemicals: decreased
